# normal mitotic DNA damage checkpoint during cellular response to ionizing radiation

Organism: Schizosaccharomyces pombe
Source: PomBase single-locus phenotype annotations

A cell cycle checkpoint phenotype in which any DNA damage checkpoint is normal (i.e. indistinguishable from wild type) when the cell is exposed to ionizing radiation. A DNA damage checkpoint normally regulates progression through the cell cycle in response to DNA damage.

Genes whose perturbation gives this phenotype (6):
- cdc2 (cyclin-dependent protein kinase Cdk1/Cdc2): cdc2-T14A (amino_acid_mutation, Not assayed or wild type, microscopy) PMID:7626804
- ctp1 (CtIP family endonuclease): ctp1delta (deletion, Western blot assay) PMID:17936710
- hus5 (small ubiquitin-like modifier-conjugating enzyme Hus5): hus5.62 (amino_acid_mutation, Not assayed or wild type, microscopy) PMID:7768995
- rad4 (BRCT domain protein Rad4): rad4-116 (amino_acid_mutation, Not assayed or wild type, microscopy) PMID:9268024
- rad57 (DNA recombination mediator, RecA family ATPase Rad57/Rhp57): rad57delta (deletion, Western blot assay) PMID:19185548
- ssb1 (DNA replication factor A subunit Ssb1): ssb1-R339H (amino_acid_mutation, Not assayed or wild type, Other) PMID:9111307

Identifier: FYPO:0001706
Synonyms: normal DNA damage checkpoint during cellular response to ionizing radiation during mitotic cell cycle; normal mitotic DNA damage checkpoint activation during cellular response to ionizing radiation; normal mitotic DNA damage checkpoint during cellular response to ionizing radiation during vegetative growth
Parent terms: is a normal mitotic DNA damage checkpoint; is a normal cell cycle regulation during cellular response to ionizing radiation
